# myotube differentiation

Organism: Mus musculus
Source: miEAA, miRPathDB GO Biological process mature

microRNAs (2):
mmu-miR-142a-5p mmu-miR-2861
